Organism: Homo sapiens
Source: DisGeNET, all sources
Class: Disease or Syndrome

Score 0.3 or more (1):
- EMP2 (epithelial membrane protein 2)

Score below 0.1, mostly text-mined (35):
- HLA-DQB1 (major histocompatibility complex, class II, DQ beta 1)
- HLA-DRB1 (major histocompatibility complex, class II, DR beta 1)
- HLA-DQA1 (major histocompatibility complex, class II, DQ alpha 1)
- ACE (angiotensin I converting enzyme)
- HLA-A (major histocompatibility complex, class I, A)
- IL2 (interleukin 2)
- PLCG2 (phospholipase C gamma 2)
- TNF (tumor necrosis factor)
- VEGFA (vascular endothelial growth factor A)
- NPHS2 (NPHS2 stomatin family member, podocin)
- CCND1 (cyclin D1)
- CD40 (CD40 molecule)
- EXT1 (exostosin glycosyltransferase 1)
- GLO1 (glyoxalase I)
- GNAO1 (G protein subunit alpha o1)
- NR3C1 (nuclear receptor subfamily 3 group C member 1)
- HLA-B (major histocompatibility complex, class I, B)
- HLA-DQB2 (major histocompatibility complex, class II, DQ beta 2)
- IFNG (interferon gamma)
- IL4 (interleukin 4)
- CXCL8 (C-X-C motif chemokine ligand 8)
- IL12B (interleukin 12B)
- IL13 (interleukin 13)
- NFKB1 (nuclear factor kappa B subunit 1)
- ABCB1 (ATP binding cassette subfamily B member 1)
- PMP22 (peripheral myelin protein 22)
- SPP1 (secreted phosphoprotein 1)
- PLA2G7 (phospholipase A2 group VII)
- APOL1 (apolipoprotein L1)
- ARHGEF7 (Rho guanine nucleotide exchange factor 7)
- HPSE (heparanase)
- TBC1D9 (TBC1 domain family member 9)
- ASCC1 (activating signal cointegrator 1 complex subunit 1)
- RBM45 (RNA binding motif protein 45)
- H3P40 (H3 histone pseudogene 40)

Disease: Steroid-sensitive nephrotic syndrome
UMLS: C0403396
